Organism: Saccharomyces cerevisiae S288C
Source: Saccharomyces Genome Database phenotype annotations

Genes whose perturbation gives this phenotype (68):
- CLB4 (B-type cyclin CLB4): overexpression, classical genetics PMID:16455487
- PRM1 (pheromone-regulated protein PRM1): overexpression, classical genetics PMID:16455487
- CLB2 (B-type cyclin CLB2): overexpression, classical genetics PMID:16455487
- SAS10 (rRNA-processing protein SAS10): overexpression, classical genetics PMID:16455487
- BIM1 (microtubule-binding protein BIM1): overexpression, classical genetics PMID:16455487
- CLB5 (B-type cyclin CLB5): overexpression, classical genetics PMID:16455487
- WHI4 (Whi4p): overexpression, classical genetics PMID:16455487
- TSR2 (Tsr2p): overexpression, classical genetics PMID:16455487
- HTA2 (histone H2A): overexpression, classical genetics PMID:16455487
- ASM4 (FG-nucleoporin ASM4): overexpression, classical genetics PMID:16455487
- MCD1 (kleisin alpha): overexpression, classical genetics PMID:16455487
- MET4 (Met4p): overexpression, classical genetics PMID:16455487
- SPC72 (gamma-tubulin complex subunit SPC72): reduction of function, classical genetics, large, budded cells PMID:17967947
- CDC13 (telomere-binding protein CDC13): overexpression, classical genetics PMID:16455487
- POL32 (DNA polymerase delta subunit POL32): overexpression, classical genetics PMID:16455487
- BRN1 (condensin subunit BRN1): overexpression, classical genetics PMID:16455487
- PDS1 (securin): overexpression, classical genetics PMID:16455487
- YDL129W (uncharacterized protein): overexpression, classical genetics PMID:16455487
- BBP1 (Bbp1p): overexpression, classical genetics PMID:16455487
- SNC1 (SNAP receptor SNC1): overexpression, classical genetics PMID:16455487
- UBP10 (ubiquitin-specific protease UBP10): overexpression, classical genetics PMID:16455487
- SPC98 (Spc98p): overexpression, classical genetics PMID:16455487
- MIG1 (transcription factor MIG1): overexpression, classical genetics PMID:16455487
- PML1 (Pml1p): overexpression, classical genetics PMID:16455487
- SPC29 (Spc29p): overexpression, classical genetics PMID:16455487
- BOI1 (Boi1p): overexpression, classical genetics PMID:16455487
- KIP2 (Kip2p): overexpression, classical genetics PMID:16455487
- HTA1 (histone H2A): overexpression, classical genetics PMID:16455487
- SLG1 (Slg1p): overexpression, classical genetics PMID:16455487
- CLB3 (B-type cyclin CLB3): overexpression, classical genetics PMID:16455487
- RRM3 (DNA helicase): overexpression, classical genetics PMID:16455487
- BIK1 (Bik1p): overexpression, classical genetics PMID:16455487
- YPK1 (serine/threonine protein kinase YPK1): overexpression, classical genetics PMID:16455487
- ICY1 (Icy1p): overexpression, classical genetics PMID:16455487
- FAR1 (cyclin-dependent protein serine/threonine kinase inhibiting protein FAR1): overexpression, classical genetics PMID:16455487
- GIP4 (protein phosphatase regulator GIP4): overexpression, classical genetics PMID:16455487
- NAP1 (histone chaperone NAP1): null, classical genetics PMID:18086883
- MPS2 (Mps2p): overexpression, classical genetics PMID:16455487
- RSA1 (Rsa1p): overexpression, classical genetics PMID:16455487
- ECM22 (Ecm22p): overexpression, classical genetics PMID:16455487
- XBP1 (Xbp1p): overexpression, classical genetics PMID:16455487
- KAR1 (Kar1p): overexpression, classical genetics PMID:16455487
- HTB1 (histone H2B): overexpression, classical genetics PMID:16455487
- YPT11 (Rab family GTPase YPT11): overexpression, classical genetics PMID:16455487
- RIM4 (Rim4p): overexpression, classical genetics PMID:16455487
- SGS1 (ATP-dependent DNA helicase SGS1): overexpression, classical genetics PMID:16455487
- SHE1 (She1p): overexpression, classical genetics PMID:16455487
- PPH22 (phosphoprotein phosphatase 2A catalytic subunit PPH22): overexpression, classical genetics PMID:16455487
- MBP1 (transcription factor MBP1): overexpression, classical genetics PMID:16455487
- LAS1 (rRNA-processing protein LAS1): conditional, classical genetics, semi-permissive temperature (30°C), increased portions of both large-budded and unbudded cells PMID:8582632
- ABF2 (DNA-binding protein ABF2): overexpression, classical genetics PMID:16455487
- ADY4 (Ady4p): overexpression, classical genetics PMID:16455487
- RED1 (Red1p): overexpression, classical genetics PMID:16455487
- MCM10 (Mcm10p): overexpression, classical genetics PMID:16455487
- HHT2 (histone H3): overexpression, classical genetics PMID:16455487
- NDC80 (kinetochore-associated Ndc80 complex subunit NDC80): overexpression, classical genetics PMID:16455487
- MPS1 (serine/threonine/tyrosine protein kinase MPS1): overexpression, classical genetics PMID:16455487
- INO2 (Ino2p): overexpression, classical genetics PMID:16455487
- UPC2 (Upc2p): overexpression, classical genetics PMID:16455487
- STE4 (G protein subunit beta): overexpression, classical genetics PMID:16455487
- SGV1 (cyclin-dependent serine/threonine protein kinase SGV1): overexpression, classical genetics PMID:16455487
- DBF20 (serine/threonine-protein kinase DBF20): overexpression, classical genetics PMID:16455487
- GLC7 (type 1 serine/threonine-protein phosphatase catalytic subunit GLC7): conditional, classical genetics, elevated temperature (37°C), transient drop in the budding index after shifting cells, followed by a recovery to levels similar t PMID:7791785
- PDE2 (3',5'-cyclic-nucleotide phosphodiesterase PDE2): overexpression, classical genetics PMID:16455487
- HHF1 (histone H4): overexpression, classical genetics PMID:16455487
- PAC10 (tubulin-binding prefolding complex subunit PAC10): null, classical genetics, increased proportion of large-budded cells suggesting a G2/M cell cycle delay PMID:16415341
- HTZ1 (histone H2AZ): overexpression, classical genetics PMID:16455487
- PPH21 (phosphoprotein phosphatase 2A catalytic subunit PPH21): overexpression, classical genetics PMID:16455487

Phenotype: budding index: abnormal
The percentage or fraction of budded cells in a population.
